Phenotype: pupal thorax
Species: Drosophila melanogaster
Database: FlyBase phenotype annotations (phenotypic class, or the anatomical structure affected)
Description: The middle tagma of the pupal body.
Identifier: FBbt:00005390
Parent terms: is a thorax; is a pupal tagma

Genes whose perturbation gives this phenotype (2):
- kay (kayak): kay<2> PMID:10433922
- l(2)gl (lethal (2) giant larvae): l(2)gl<4> (somatic clone - tissue specific) PMID:34493070
